Organism: Homo sapiens
Source: Human Phenotype Ontology gene annotations

Genes with this phenotype in their diseases (94):
- ACAT1 (acetyl-CoA acetyltransferase 1): Beta-ketothiolase deficiency (ORPHA:134, frequent)
- ALAD (aminolevulinate dehydratase): Porphyria due to ALA dehydratase deficiency (ORPHA:100924, occasional)
- APOE (apolipoprotein E): Alzheimer disease 4 (OMIM:606889, 1/1)
- ATP13A2 (ATPase cation transporting 13A2): Kufor-Rakeb syndrome (ORPHA:306674, occasional)
- ATXN10 (ataxin 10): Spinocerebellar ataxia type 10 (ORPHA:98761, occasional)
- BMP6 (bone morphogenetic protein 6): Symptomatic form of HFE-related hemochromatosis (ORPHA:465508, very rare)
- C9orf72 (C9orf72-SMCR8 complex subunit): frontotemporal dementia and/or amyotrophic lateral sclerosis 1 (OMIM:105550)
- CACNA1A (calcium voltage-gated channel subunit alpha1 A): Lennox-Gastaut syndrome (ORPHA:2382, occasional); Benign paroxysmal torticollis of infancy (ORPHA:71518, frequent)
- CDON (cell adhesion associated, oncogene regulated): Semilobar holoprosencephaly (ORPHA:220386, frequent); Midline interhemispheric variant of holoprosencephaly (ORPHA:93926, frequent); Lobar holoprosencephaly (ORPHA:93924, occasional); 1 more
- CHCHD10 (coiled-coil-helix-coiled-coil-helix domain containing 10): Frontotemporal dementia with motor neuron disease (ORPHA:275872, frequent)
- CHD2 (chromodomain helicase DNA binding protein 2): Lennox-Gastaut syndrome (ORPHA:2382, occasional)
- CHMP2B (charged multivesicular body protein 2B): frontotemporal dementia and/or amyotrophic lateral sclerosis 7 (OMIM:600795); Behavioral variant of frontotemporal dementia (ORPHA:275864, occasional)
- COQ2 (coenzyme Q2, polyprenyltransferase): Multiple system atrophy, cerebellar type (ORPHA:227510, occasional); Multiple system atrophy, parkinsonian type (ORPHA:98933, frequent)
- CP (ceruloplasmin): Aceruloplasminemia (ORPHA:48818, occasional)
- CRIPTO (cripto, EGF-CFC family member): Semilobar holoprosencephaly (ORPHA:220386, frequent); Midline interhemispheric variant of holoprosencephaly (ORPHA:93926, frequent); Lobar holoprosencephaly (ORPHA:93924, occasional); 1 more
- CUX2 (cut like homeobox 2): Lennox-Gastaut syndrome (ORPHA:2382, occasional)
- DCTN1 (dynactin subunit 1): Perry syndrome (ORPHA:178509, very frequent); Perry syndrome (OMIM:168605, 4/5)
- DISP1 (dispatched RND transporter family member 1): Semilobar holoprosencephaly (ORPHA:220386, frequent); Midline interhemispheric variant of holoprosencephaly (ORPHA:93926, frequent); Lobar holoprosencephaly (ORPHA:93924, occasional); 1 more
- DLL1 (delta like canonical Notch ligand 1): Semilobar holoprosencephaly (ORPHA:220386, frequent); Midline interhemispheric variant of holoprosencephaly (ORPHA:93926, frequent); Lobar holoprosencephaly (ORPHA:93924, occasional); 1 more
- DNAJC13 (DnaJ heat shock protein family (Hsp40) member C13): Hereditary late-onset Parkinson disease (ORPHA:411602, occasional)
- DNAJC6 (DnaJ heat shock protein family (Hsp40) member C6): Young-onset Parkinson disease (ORPHA:2828, frequent)
- DNM1 (dynamin 1): Lennox-Gastaut syndrome (ORPHA:2382, occasional)
- DNMT1 (DNA methyltransferase 1): hereditary sensory neuropathy-deafness-dementia syndrome (OMIM:614116)
- EHMT1 (euchromatic histone lysine methyltransferase 1): Kleefstra syndrome due to 9q34 microdeletion (ORPHA:96147, occasional); Kleefstra syndrome 1 (OMIM:610253, very rare)
- EIF4G1 (eukaryotic translation initiation factor 4 gamma 1): Hereditary late-onset Parkinson disease (ORPHA:411602, occasional)
- FGF8 (fibroblast growth factor 8): Semilobar holoprosencephaly (ORPHA:220386, frequent); Midline interhemispheric variant of holoprosencephaly (ORPHA:93926, frequent); Lobar holoprosencephaly (ORPHA:93924, occasional); 1 more
- FGFR1 (fibroblast growth factor receptor 1): Semilobar holoprosencephaly (ORPHA:220386, frequent); Lobar holoprosencephaly (ORPHA:93924, occasional)
- FOXH1 (forkhead box H1): Semilobar holoprosencephaly (ORPHA:220386, frequent); Midline interhemispheric variant of holoprosencephaly (ORPHA:93926, frequent); Lobar holoprosencephaly (ORPHA:93924, occasional); 1 more
- FUS (FUS DNA/RNA binding protein): Frontotemporal dementia with motor neuron disease (ORPHA:275872, frequent)
- GABRB3 (gamma-aminobutyric acid type A receptor subunit beta3): Lennox-Gastaut syndrome (ORPHA:2382, occasional)
- GAS1 (growth arrest specific 1): Semilobar holoprosencephaly (ORPHA:220386, frequent); Midline interhemispheric variant of holoprosencephaly (ORPHA:93926, frequent); Lobar holoprosencephaly (ORPHA:93924, occasional); 1 more
- GBA1 (glucosylceramidase beta 1): Gaucher disease perinatal lethal (OMIM:608013); Hereditary late-onset Parkinson disease (ORPHA:411602, occasional)
- GDAP2 (ganglioside induced differentiation associated protein 2): spinocerebellar ataxia, autosomal recessive 27 (OMIM:618369, 1/2)
- GFAP (glial fibrillary acidic protein): Alexander disease (OMIM:203450, 1/1)
- GIGYF2 (GRB10 interacting GYF protein 2): Hereditary late-onset Parkinson disease (ORPHA:411602, occasional)
- GLI2 (GLI family zinc finger 2): Semilobar holoprosencephaly (ORPHA:220386, frequent); Midline interhemispheric variant of holoprosencephaly (ORPHA:93926, frequent); Lobar holoprosencephaly (ORPHA:93924, occasional); 1 more
- GM2A (ganglioside GM2 activator): Tay-Sachs disease AB variant (OMIM:272750)
- GRN (granulin precursor): GRN-related frontotemporal lobar degeneration with Tdp43 inclusions (OMIM:607485); Behavioral variant of frontotemporal dementia (ORPHA:275864, occasional)
- HEXA (hexosaminidase subunit alpha): Tay-Sachs disease (OMIM:272800)
- HFE (homeostatic iron regulator): Symptomatic form of HFE-related hemochromatosis (ORPHA:465508, very rare)
- HLA-DQB1 (major histocompatibility complex, class II, DQ beta 1): inherited Creutzfeldt-Jakob disease (OMIM:123400)
- HMGCL (3-hydroxy-3-methylglutaryl-CoA lyase): 3-hydroxy-3-methylglutaric aciduria (ORPHA:20, frequent); 3-hydroxy-3-methylglutaric aciduria (OMIM:246450, 13/34)
- HTRA1 (HtrA serine peptidase 1): Cerebral autosomal recessive arteriopathy-subcortical infarcts-leukoencephalopathy (ORPHA:199354, occasional)
- HTRA2 (HtrA serine peptidase 2): Young-onset Parkinson disease (ORPHA:2828, frequent)
- HTT (huntingtin): Huntington disease (ORPHA:399, frequent)
- JPH3 (junctophilin 3): Huntington disease-like 2 (OMIM:606438)
- LAMB1 (laminin subunit beta 1): adult-onset leukoencephalopathy without lacunae (OMIM:621424, 2/2)
- LRRK2 (leucine rich repeat kinase 2): Hereditary late-onset Parkinson disease (ORPHA:411602, occasional); Young-onset Parkinson disease (ORPHA:2828, frequent)
- MAPK10 (mitogen-activated protein kinase 10): Lennox-Gastaut syndrome (ORPHA:2382, occasional)
- MAPT (microtubule associated protein tau): supranuclear palsy, progressive, 1 (OMIM:601104); Pick disease (OMIM:172700); Progressive supranuclear palsy-predominant parkinsonism syndrome (ORPHA:240085, occasional); 3 more
- MRPL39 (mitochondrial ribosomal protein L39): combined oxidative phosphorylation deficiency 59 (OMIM:620646, 1/3)
- NODAL (nodal growth differentiation factor): Semilobar holoprosencephaly (ORPHA:220386, frequent); Midline interhemispheric variant of holoprosencephaly (ORPHA:93926, frequent); Lobar holoprosencephaly (ORPHA:93924, occasional); 1 more
- NOTCH3 (notch receptor 3): CADASIL (ORPHA:136, frequent)
- PARK7 (Parkinsonism associated deglycase): Young-onset Parkinson disease (ORPHA:2828, frequent)
- PDGFB (platelet derived growth factor subunit B): basal ganglia calcification, idiopathic, 5 (OMIM:615483, 1/31)
- PINK1 (PTEN induced kinase 1): Young-onset Parkinson disease (ORPHA:2828, frequent)
- PLCH1 (phospholipase C eta 1): Alobar holoprosencephaly (ORPHA:93925, frequent)
- PLP1 (proteolipid protein 1): Pelizaeus-Merzbacher spectrum disorder (OMIM:312080, 1/1)
- PODXL (podocalyxin like): Young-onset Parkinson disease (ORPHA:2828, frequent)
- PRKAR1B (protein kinase cAMP-dependent type I regulatory subunit beta): PRKAR1B-related neurodegenerative dementia with intermediate filaments (ORPHA:412066, frequent)
- PRKN (parkin RBR E3 ubiquitin protein ligase): Young-onset Parkinson disease (ORPHA:2828, frequent)
- PRNP (prion protein (Kanno blood group)): Inherited Creutzfeldt-Jakob disease (ORPHA:282166, frequent); inherited Creutzfeldt-Jakob disease (OMIM:123400)
- PSEN1 (presenilin 1): Pick disease (OMIM:172700); semantic dementia (OMIM:600274); Behavioral variant of frontotemporal dementia (ORPHA:275864, occasional)
- PSEN2 (presenilin 2): Alzheimer disease 4 (OMIM:606889, 1/1)
- PSMD12 (proteasome 26S subunit, non-ATPase 12): Stankiewicz-Isidor syndrome (OMIM:617516, 2/2)
- PTCH1 (patched 1): Semilobar holoprosencephaly (ORPHA:220386, frequent); Midline interhemispheric variant of holoprosencephaly (ORPHA:93926, frequent); Lobar holoprosencephaly (ORPHA:93924, occasional); 1 more
- SCN1A (sodium voltage-gated channel alpha subunit 1): Lennox-Gastaut syndrome (ORPHA:2382, occasional)
- SCO2 (synthesis of cytochrome C oxidase 2): cardioencephalomyopathy, fatal infantile, due to cytochrome c oxidase deficiency 1 (OMIM:604377, 1/1)
- SHH (sonic hedgehog signaling molecule): Semilobar holoprosencephaly (ORPHA:220386, frequent); Midline interhemispheric variant of holoprosencephaly (ORPHA:93926, frequent); Lobar holoprosencephaly (ORPHA:93924, occasional); 1 more
- SIX3 (SIX homeobox 3): Semilobar holoprosencephaly (ORPHA:220386, frequent); Midline interhemispheric variant of holoprosencephaly (ORPHA:93926, frequent); Lobar holoprosencephaly (ORPHA:93924, occasional); 1 more
- SLC2A3 (solute carrier family 2 member 3): Huntington disease (ORPHA:399, frequent)
- SMARCB1 (SWI/SNF related BAF chromatin remodeling complex subunit B1): Atypical teratoid rhabdoid tumor (ORPHA:99966, very frequent)
- SMC1A (structural maintenance of chromosomes 1A): Semilobar holoprosencephaly (ORPHA:220386, frequent)
- SNCA (synuclein alpha): Hereditary late-onset Parkinson disease (ORPHA:411602, occasional); Young-onset Parkinson disease (ORPHA:2828, frequent)
- SPAST (spastin): hereditary spastic paraplegia 4 (OMIM:182601)
- SQSTM1 (sequestosome 1): Frontotemporal dementia with motor neuron disease (ORPHA:275872, frequent); Behavioral variant of frontotemporal dementia (ORPHA:275864, occasional); frontotemporal dementia and/or amyotrophic lateral sclerosis 3 (OMIM:616437)
- STAG2 (STAG2 cohesin complex component): Semilobar holoprosencephaly (ORPHA:220386, frequent); Alobar holoprosencephaly (ORPHA:93925, frequent)
- STIL (STIL centriolar assembly protein): Semilobar holoprosencephaly (ORPHA:220386, frequent); Midline interhemispheric variant of holoprosencephaly (ORPHA:93926, frequent); Lobar holoprosencephaly (ORPHA:93924, occasional); 1 more
- SYNJ1 (synaptojanin 1): Young-onset Parkinson disease (ORPHA:2828, frequent)
- TARDBP (TAR DNA binding protein): Frontotemporal dementia with motor neuron disease (ORPHA:275872, frequent); amyotrophic lateral sclerosis type 10 (OMIM:612069)
- TBK1 (TANK binding kinase 1): Frontotemporal dementia with motor neuron disease (ORPHA:275872, frequent); frontotemporal dementia and/or amyotrophic lateral sclerosis 4 (OMIM:616439)
- TGIF1 (TGFB induced factor homeobox 1): Semilobar holoprosencephaly (ORPHA:220386, frequent); Midline interhemispheric variant of holoprosencephaly (ORPHA:93926, frequent); Lobar holoprosencephaly (ORPHA:93924, occasional); 1 more
- TMEM106B (transmembrane protein 106B): Behavioral variant of frontotemporal dementia (ORPHA:275864, occasional)
- TMEM240 (transmembrane protein 240): spinocerebellar ataxia type 21 (OMIM:607454)
- TRANK1 (tetratricopeptide repeat and ankyrin repeat containing 1): Kleine-Levin syndrome (ORPHA:33543, frequent)
- TREM2 (triggering receptor expressed on myeloid cells 2): Behavioral variant of frontotemporal dementia (ORPHA:275864, occasional)
- TREX1 (three prime repair exonuclease 1): Retinal vasculopathy with cerebral leukoencephalopathy and systemic manifestations (ORPHA:247691, occasional)
- TSFM (Ts translation elongation factor, mitochondrial): fatal mitochondrial disease due to combined oxidative phosphorylation defect type 3 (OMIM:610505, 1/2)
- UCHL1 (ubiquitin C-terminal hydrolase L1): Young-onset Parkinson disease (ORPHA:2828, frequent)
- VCP (valosin containing protein): Frontotemporal dementia with motor neuron disease (ORPHA:275872, frequent); Behavioral variant of frontotemporal dementia (ORPHA:275864, occasional)
- VPS13A (vacuolar protein sorting 13 homolog A): VPS13A-related neurodegenerative disease (OMIM:200150, 2/2); Choreoacanthocytosis (ORPHA:2388, occasional)
- VPS13C (vacuolar protein sorting 13 homolog C): autosomal recessive early-onset Parkinson disease 23 (OMIM:616840, 1/3); Young-onset Parkinson disease (ORPHA:2828, frequent)
- VPS35 (VPS35 retromer complex component): Hereditary late-onset Parkinson disease (ORPHA:411602, occasional)
- ZIC2 (Zic family zinc finger 2): Semilobar holoprosencephaly (ORPHA:220386, frequent); Midline interhemispheric variant of holoprosencephaly (ORPHA:93926, frequent); Lobar holoprosencephaly (ORPHA:93924, occasional); 1 more

Phenotype: Apathy
Apathy is a quantitative reduction of interest, motivation and the initiation and persistence of goal-directed behavior, where often the accompanying emotions, thoughts, and social interactions are also diminished. The individual is typically non-reactive to provocations, positive or negative, and appears to not care. Distinguished from lethargy which involves lack of physical or mental energy.
Identifier: HP:0000741
Synonyms: Lack of feeling, emotion, interest; Lack of feeling, emotion, interest, motivation, initiation; State of indifference
Parent terms: is a Abnormal diminished volition
